Tuberous sclerosis type 2
Homo sapiens, Enrichr library Rare Diseases GeneRIF ARCHS4 Predictions

Set type: genes associated with a disease
Resource: https://www.ncbi.nlm.nih.gov/gene/about-generif

Genes (200):
ABL1, ACIN1, ACTN4, ACTR2, ADD1, AKT1, ANAPC2, ANKRD52, AP2B1, AP3D1, APH1A, APP, ARF3, ARFGAP1, ARHGAP35, ARHGEF11, ARHGEF2, ATN1, ATXN2L, ATXN7L3, BAG6, BCL9L, BLTP2, CAPNS1, CARM1,
CCAR2, CDC42BPB, CENPB, CHD3, CHPF2, CIC, CLPTM1, CLTC, CMTR1, CNOT1, CNOT3, CPSF7, CSNK1G2, DCAF15, DDB1, DDX17, DHX38, DLST, DNAJC5, DNM2, DVL3, DYNC1H1, EEF2, EIF3B, EIF4G1,
EIF4H, ERF, ESYT2, FAM120A, FAM168B, FBRS, FBXL19, FLII, GAK, GANAB, GATAD2A, GBF1, GCN1, GLYR1, GNB1, GNB2, GPR107, GRINA, GTF3C1, HDGF, HDLBP, HIRA, HNRNPL, HNRNPUL1, HNRNPUL2,
HTT, HUWE1, ILF3, INCENP, INPPL1, INTS1, IPO7, ISY1-RAB43, KDM2A, KDM3B, KDM5C, KHNYN, KHSRP, KLF16, LARP1, LASP1, LDB1, LMNB1, LMNB2, LRP10, LRRC59, MAPKAPK2, MAZ, MINK1, MOGS,
MPRIP, MTPN, MYH9, NACC1, NCOR2, NDST1, NELFB, NEURL4, NFE2L1, NOMO1, NOP9, NUMA1, OGFR, PACSIN2, PBX2, PCNX3, PHRF1, PICALM, PIEZO1, PLCG1, PLEKHM2, PLXNB2, PNPLA6, POLR2A, POM121,
PPP1R9B, PPP3R1, PPP6R1, PRKACA, PRKCSH, PRPF19, PRPF8, PRR12, PRRC2A, PRRC2B, PTBP1, PTPA, PTPN11, PTPN23, PXN, RAB35, RAD23B, RAPGEF1, REXO1, RPS6KA4, RUSF1, SBF1, SCAF1, SCRIB, SDF4,
SEC16A, SEC61A1, SENP3, SEPTIN9, SF1, SH3BP5L, SKI, SLC39A7, SLC4A2, SMARCD2, SMG5, SP1, SRCAP, SREBF2, SRRM2, STRN4, SUPT6H, SZRD1, TAF15, TAOK2, TATDN2, TBC1D9B, TCF20, TFE3, TLN1,
TMEM259, TMEM63B, TPD52L2, TRAF7, TRAPPC10, TRIM28, TRIP12, TRRAP, U2AF2, UBA1, UBE2Z, UBP1, UBQLN1, UBR4, UBTF, UPF1, USP19, USP5, WDR1, XAB2, ZC3H7B, ZDHHC5, ZDHHC7, ZNF592, ZNF865
